# amino acid metabolic process

Organism: Arabidopsis thaliana
Source: Gene Ontology annotations
Aspect: biological process
Further genes annotated only to more specific terms: 352
Evidence codes: IBA biological aspect of ancestor; IDA direct assay; IEA electronic annotation; IEP expression pattern; IMP mutant phenotype

The chemical reactions and pathways involving amino acids, carboxylic acids containing one or more amino groups.

Genes annotated directly (7):
- AAT (aspartate aminotransferase): involved in, IEA; IBA
- AT1G80360 (Pyridoxal phosphate (PLP)-dependent transferases superfamily protein): involved in, IEA; IBA
- AT5G36160 (Tyrosine transaminase family protein): acts upstream of or within, IDA PMID:21188077 | involved in, IEA
- CINV1 (cytosolic invertase 1): acts upstream of or within, IMP PMID:17220200
- CORI3 (Tyrosine transaminase family protein): acts upstream of or within, IEP PMID:16008101 | involved in, IEA
- PIP5K9 (phosphatidyl inositol monophosphate 5 kinase): acts upstream of or within, IMP PMID:17220200
- RSR4 (Aldolase-type TIM barrel family protein): acts upstream of or within, IMP PMID:16766694

Genes annotated directly: involved in, IBA (16):
ACS1, ACS10, ACS11, ACS12, ACS2, ACS4, ACS5, ACS6, ACS7, ACS8, ACS9, AT1G34040, AT1G34060, TAA1, TAR1, TAR2

Genes annotated directly: involved in, IEA (35):
AAS, ADCL, AK-HSDH I, AK-HSDH II, AK-LYS1, AK3, AQI, ASP1, ASP2, ASP3, ASP4, ASP5, AT1G44180, AT1G44820, AT1G51720, AT1G72810, AT4G23590, AT4G28410, AT4G28420, AT5G21060, CARAB-AK-LYS, GDH1, GDH2, GDH3, MTO2,
OMR1, OTC, PYRB, SR, SUR1, TAT3, TAT7, THA1, THA2, TYRDC

Identifier: GO:0006520
Synonyms: cellular amino acid metabolic process; cellular amino acid metabolism
Parent terms: is a primary metabolic process
Child terms with annotated genes: arginine metabolic process (16); aspartate metabolic process (11); glutamate metabolic process (23); amino acid biosynthetic process (181); amino acid catabolic process (92); aromatic amino acid metabolic process (88); branched-chain amino acid metabolic process (53); amino acid activation (61); proteinogenic amino acid metabolic process (277); non-proteinogenic amino acid metabolic process (37)
